Disease: pulmonary aspergilloma
Species: Rattus norvegicus
Database: Alliance of Genome Resources disease annotations
Description: An aspergillosis that presents as a clump of tangled mass of Aspergillus fungus fibres, blood clots, and white blood cells, which exists in the cavities of the lungs that develop in an area of previous lung disease or lung scarring.
Identifier: DOID:0050153
Parent terms: is a invasive aspergillosis
Evidence codes: IEA electronic annotation

Associated genes (1):
- Ptx3 (pentraxin 3): marker via orthology, IEA based on PTX3 (Hsa)
